Organism: Homo sapiens
Source: Rat Genome Database disease ontology annotations
Further genes annotated only to more specific terms: 509
Evidence codes: EXP inferred from experiment; IAGP association of genotype and phenotype

Genes annotated directly (5):
- FRMPD4 (FERM and PDZ domain containing 4): IAGP from ClinVar PMID:25741868
- AVPR2 (arginine vasopressin receptor 2): EXP from CTD PMID:19703807
- USP9X (ubiquitin specific peptidase 9 X-linked): IAGP from ClinVar PMID:25741868
- MED12 (mediator complex subunit 12): IAGP from ClinVar PMID:25741868
- MSL3 (MSL complex subunit 3): EXP from CTD PMID:30224647

Disease: X-linked monogenic disease
A monogenic disease that has material basis in mutations in genes on the X chromosome.
Identifier: DOID:0050735
Synonyms: Genetic Diseases, X Chromosome Linked; X-linked disease; X-linked genetic disease; X-linked inheritance
Parent terms: is a monogenic disease
Child terms with annotated genes: X-linked nonsyndromic deafness (9); Ogden syndrome (1); X-linked hereditary ataxia (7); congenital nonspherocytic hemolytic anemia 1 (2); dilated cardiomyopathy 3C (1); X-linked cleft palate with or without ankyloglossia (1); developmental and epileptic encephalopathy 90 (1); X-linked spermatogenic failure 4 (1); X-linked spermatogenic failure 5 (1); X-linked spermatogenic failure 6 (1); X-linked spermatogenic failure 8 (1); X-linked dominant disease (84); X-linked recessive disease (263); ovarian dysgenesis 2 (1); reducing body myopathy 1B (1); VEXAS syndrome (1); primary ovarian insufficiency 1 (2); cataract 40 (1); retinitis pigmentosa 6 (1); retinitis pigmentosa 3 (4); retinitis pigmentosa 2 (2); dilated cardiomyopathy 3B (2); X-linked cone-rod dystrophy 1 (2); X-linked exudative vitreoretinopathy 2 (1); optic atrophy 2 (1); X-linked cardiac valvular dysplasia (1); 46,XY sex reversal 2 (1); X-linked panhypopituitarism (1); TARP syndrome (1); Melnick-Needles syndrome (2); syndromic microphthalmia 13 (1); Abruzzo-Erickson syndrome (1); X-linked reticulate pigmentary disorder (1); Meester-Loeys syndrome (1); congenital bilateral absence of vas deferens (2); X-linked thrombophilia due to factor IX defect (1); McLeod syndrome (1); X-linked retinitis pigmentosa and sinorespiratory infections (2); alpha-thalassemia myelodysplasia syndrome (1); terminal osseous dysplasia (1); corpus callosum agenesis-abnormal genitalia syndrome (2); X-linked lissencephaly 2 (1); X-linked lissencephaly 1 (2); favism (2); Fabry disease (10); androgen insensitivity syndrome (4); combined T cell and B cell immunodeficiency (28); Aicardi syndrome (1); Thrombocytopenia 1 (2); Isolated Noncompaction of the Ventricular Myocardium (48); Hypospadias 1, X-Linked (2); Cleft Palate with Ankyloglossia (1); Selective Tooth Agenesis, X-Linked, 1 (2); X-Linked Macular Dystrophy (1); Parkinson's Disease 12 (1); Systemic Autoinflammatory Disease, X-Linked (1); X Inactivation, Familial Skewed, 1 (1); X-Linked Thrombophilia due to Factor VIII Defect (1); Hypospadias 2, X-Linked (1); X-Linked Thrombocytopenia, with or without Dyserythropoietic Anemia (2)
